Mycophenolic Acid Metabolism Pathway
Rattus norvegicus, PathWhiz, Enrichment Map gene sets

Identifier: PW000628
Note: members projected from human orthologs

Genes (10):
- Abcb1a (ATP binding cassette subfamily B member 1A)
- Abcg2 (ATP binding cassette subfamily G member 2)
- Ces1d (carboxylesterase 1D)
- Ces2h (carboxylesterase 2H)
- Cyp3a73 (cytochrome P450, family 3, subfamily a, polypeptide 73)
- Impdh1 (inosine monophosphate dehydrogenase 1)
- Impdh2 (inosine monophosphate dehydrogenase 2)
- Slco1b2 (solute carrier organic anion transporter family member 1B2)
- Ugt1a9 (UDP glucuronosyltransferase family 1 member A9)
- Ugt2b7 (UDP glucuronosyltransferase family 2 member B7)
